Gene list: potassium ion antiporter activity (GO:0022821)
Species: Drosophila melanogaster
Database: FlyEnrichr library GO Molecular Function 2018
Set type: genes annotated to a Gene Ontology molecular function

Genes (10):
CG1090, CG12061, CG17167, Letm1, Nckx30C, Nha2, Nhe1, Nhe2, Nhe3, zyd
